Disease: Abnormal rapid eye movement sleep
Species: Homo sapiens
Database: DisGeNET, all sources
UMLS: C0392188
Class: Finding

Score 0.1 to 0.3 (11):
- CTSH (cathepsin H)
- HCRT (hypocretin neuropeptide precursor)
- HLA-DQB1 (major histocompatibility complex, class II, DQ beta 1)
- HLA-DRB1 (major histocompatibility complex, class II, DR beta 1)
- MEN1 (menin 1)
- MOG (myelin oligodendrocyte glycoprotein)
- P2RY11 (purinergic receptor P2Y11)
- RPS6KA3 (ribosomal protein S6 kinase A3)
- TNFSF4 (TNF superfamily member 4)
- ZNF365 (zinc finger protein 365)
- COQ2 (coenzyme Q2, polyprenyltransferase)
